# positive regulation of glycoprotein biosynthetic process

Organism: Macaca mulatta
Source: Gene Ontology annotations
Aspect: biological process
Evidence codes: IEA electronic annotation

Any process that increases the rate, frequency, or extent of the chemical reactions and pathways resulting in the formation of a glycoprotein, a protein that contains covalently bound glycose (i.e. monosaccharide) residues; the glycose occurs most commonly as oligosaccharide or fairly small polysaccharide but occasionally as monosaccharide.

Genes annotated directly (3):
- IGF1 (insulin like growth factor 1): involved in, IEA
- PLCB1 (phospholipase C beta 1): involved in, IEA
- RAMP1 (receptor activity modifying protein 1): involved in, IEA

Further genes annotated to more specific terms (6):
ABCA2 CTNNB1 PXYLP1 RECK SOAT1 TCF7L2

Identifier: GO:0010560
Parent terms: is a positive regulation of macromolecule biosynthetic process; is a regulation of glycoprotein biosynthetic process; is a positive regulation of glycoprotein metabolic process
Regulates: positively regulates glycoprotein biosynthetic process
Child terms with annotated genes: positive regulation of amyloid precursor protein biosynthetic process (3); positive regulation of proteoglycan biosynthetic process (3); positive regulation of protein O-linked glycosylation (3)
